Taraxacum officinale: curated Gene Ontology annotations
Source: UniProt-GOA
Evidence codes: IDA direct assay

defense response to Gram-negative bacterium (biological process, GO:0050829)
- B3EWQ3 (Antimicrobial peptide 3): involved in, IDA PMID:22640720
- B3EWQ1 (Antimicrobial peptide 1): involved in, IDA PMID:22640720
- B3EWQ2 (Antimicrobial peptide 2): involved in, IDA PMID:22640720

defense response to Gram-positive bacterium (biological process, GO:0050830)
- B3EWQ3: involved in, IDA PMID:22640720
- B3EWQ1: involved in, IDA PMID:22640720
- B3EWQ2: involved in, IDA PMID:22640720

defense response to bacterium (biological process, GO:0042742)
- C0HKQ4 (Peptide ToHyp2): involved in, IDA PMID:26259198

defense response to fungus (biological process, GO:0050832)
- C0HKQ4: involved in, IDA PMID:26259198
- B3EWQ3: involved in, IDA PMID:22640720
- B3EWQ1: involved in, IDA PMID:22640720
- B3EWQ2: involved in, IDA PMID:22640720
- P86783 (2S seed storage albumin protein): involved in, IDA PMID:19594427

defense response to oomycetes (biological process, GO:0002229)
- P86783: involved in, IDA PMID:19594427
